# POU5F1B (POU class 5 homeobox 1B)

Organism: Homo sapiens
Source: ChEA3 tissue library, lymphatic
Content: genes co-expressed with the factor in samples of this tissue

Co-expressed genes (300):
AL354828.1, RP11-503N18.5, AC016712.1, HMGB1P39, OR13I1P, RBM22P2, RPS6P20, RP11-809N15.3, AC073065.3, CFAP107, RP11-473P24.2, CFAP97D1, XXBAC-BCX105G6.12, RP11-346I3.2, HYPK, RP11-566K19.12, MTND2P12, NPAP1P3, DEGS2, IAPP, SAG, MOG, BNIP3P37, IGHVII-30-43, RPL21P135,
RP13-93L13.2, RP1-34L19.1, MS4A10, DDX50P1, LIN28A, AC012454.4, BSND, FRRS1L, SLC28A2, CMB9-22P13.1, RP11-208P4.1, CACNG2, BEND2, NOS1, MKRN9P, RHBG, UQCRHL, MTFMT, DIRAS2, RP11-382D8.5, TERB1, MRPS17P1, KCNA7, RP11-310N16.1, PPIAL4G,
CARM1LP, RP11-209M4.1, MPIG6B, CCDC158, PPP5D1P, ZNF556, CACNG8, ZNF90, RP11-777B9.4, RP11-229P13.2, SPINK9, ATP1B4, ZNF396, PMCHL1, GPR12, RP11-820K3.2, RP11-270M14.1, RP11-339B9.1, GOLGA6L1, CTC-539A10.7, AC019109.1, LDHBP1, RP1-102G20.2, CTC-479C5.12, IZUMO1,
CRX, GFRAL, HMGB1P12, CTC-260F20.3, LRTOMT, RPS2P45, RP11-1099M24.7, RP5-837J1.1, RP1-3E10.2, RAD9A, CDHR4, RP1-182O16.1, RP11-12J10.3, RP11-586D19.1, NACA4P, CCDC122, DISP2, NPM1P8, PTMAP2, MPLKIP, C2orf80, FSCN3, P2RX5-TAX1BP3, AC005363.9, ATG10,
RPL39L, RP11-486A14.1, RP11-344H11.5, RIPPLY3, TRMT10B, RPS20P22, PRR27, MGC2752, RP11-365F18.3, KRTAP9-6, RP11-691N7.6, CNNM2, RPS15AP25, ACTG1P9, HSD17B13, RPLP1P11, AL928654.7, ORC6, B3GNT6, HSP90AB6P, ZDHHC24, TSSC2, HAP1, RP3-476K8.4, AP000568.2,
GDPGP1, HMGB1P21, RP11-77H9.1, SEPTIN7P7, CIBAR1P2, UBBP3, C2orf68, TMEM78, SLC25A21, SNX6P1, H3-5, C2CD3, MOBP, AC110926.4, GOLGA6L22, TSPAN10, NANOG, CYP4F8, GSDMA, RP11-512F24.1, PCMTD1P2, LRRC57, ZFP42, AC108039.1, AC092638.2,
RP11-147K6.2, PDE6A, TCEA1P3, ZKSCAN3, RPS19, ZNF793, HNRNPKP3, UBE2HP1, LRRD1, HSPD1P1, MTND4P30, ATAD3C, SLC19A4P, CTD-2550O8.5, RPL10P1, OPHN1, RP11-42O15.2, RHD, LRRC37A7P, TRIM72, ENSAP1, RP11-153I24.5, PCDHA9, YWHAQP7, ZFAND6P1,
RP4-775C13.1, RP11-543E8.2, SLC52A1, VWA5B1, TSLIG3C, CHST5, RPS23P7, AC010886.2, AGPS-DT, PTCD1, PCDHGA10, SPATA31C1, RP11-123M21.2, TMEM130, TTC19, TMPRSS11BNL, AIMP1P1, PIN4P1, DDTL, RP11-666O2.5, FRG2, RP3-510O8.3, FAM133DP, GS1-393G12.13, RIOK3P1,
HNRNPA1P46, RPL21P75, SLC35E3, PABPC3, RP11-804M7.1, RPL34, YWHAQP5, AC005281.1, TMEM266, PCDHGA6, DNAJC17, TARDBPP1, C2orf81, RP11-624J6.2, VMAC, SPACA9, MOGAT3, RP3-339A18.3, LRAT, BCL2L15, MEIOC, RPL21P66, SERBP1P3, RP3-340H11.2, BORCS8,
CTC-543D15.1, RP11-730A19.5, BCAS4, OR7E94P, C12orf43, RAP1AP, CYP27C1, TRIM60, RPL13AP6, ZNF527, RPL7P54, RP4-570O12.2, ZNG1B, C17orf75, HMGB3P11, PLA2G2C, PRR19, RP11-231P20.2, DSE, CTC-661I16.2, AC009502.1, PCDHA10, RP11-52I18.1, HSPD1P8, ADGRF2P,
RP11-44M6.3, TMCO5B, WDR17, RPL17P40, RP5-836E8.1, ZNF674, UBXN11, COPS7B, RP11-362F19.2, VPS35P1, PABPC1P11, PCDHGA8, CRIPTO3, CA6, AC008686.1, THAP12P2, RP11-864N7.2, RP3-417G15.1, SVOP, RP11-44D5.1, FOXL2NB, PCDHB1, RP11-49K24.6, HNRNPA1P54, PRLHR,
CNDP1, AC005795.1, VPS26AP1, PSMD10P2, RP11-392C20.1, RP11-570G20.1, FFAR4, RP11-444B24.2, RBMX2P3, ZBTB8B, CNOT6LP1, ACBD7, RPS4XP20, RPL36A-HNRNPH2, CATSPERG, MPV17L, RP11-383G6.4, WNT9B, AK7, FAM221A, RPL29P25, CHCHD3P1, CDV3P1, FBXO36, PLA2G4D
